mmu-miR-450b-3p
Mus musculus, DIANA-TarBase v9

Targets supported by HITS-CLIP (3):
- Bloc1s4 (biogenesis of lysosomal organelles complex-1, subunit 4, cappuccino)
- Mecr (mitochondrial trans-2-enoyl-CoA reductase)
- Plcxd2 (phosphatidylinositol-specific phospholipase C, X domain containing 2)
